nuclear pore outer ring
Homo sapiens, Harmonizome dataset GO Cellular Component Annotations 2015

A subcomplex of the nuclear pore complex (NPC) that forms the outer rings of the core scaffold, a lattice-like structure that gives the NPC its shape and strength. In S. cerevisiae, the two outer rings each contain multiple copies of the following proteins: Nup133p, Nup120p, Nup145Cp, Nup85p, Nup84p, Seh1p, and Sec13p. In vertebrates, the two outer rings each contain multiple copies of the following proteins: Nup133, Nup160, Nup96, Nup75, Nup107, Seh1, Sec13, Nup43, Nup37, and ALADIN. Components are arranged in 8-fold symmetrical 'spokes' around the central transport channel. A single 'spoke', can be isolated and is sometimes referred to as the Nup84 complex (S. cerevisiae) or the Nup107-160 complex (vertebrates). (Gene Ontology, GO_0031080)

Link: http://amigo.geneontology.org/amigo/term/GO:0031080
Set type: cellular component

Genes (10):
NUP85, NUP107, NUP37, AHCTF1, NUP133, NUP98, SEH1L, NUP43, NUP160, SEC13
